Organism: Escherichia coli K-12 MG1655
Source: iModulonDB, dataset precise278
Method: independent component analysis of an RNA expression compendium
Expression variance explained: 0.00%

Member genes:
- fumA (b1612): fumarase A [Energy production and conversion]
- sodB (b1656): superoxide dismutase (Fe) [Energy production and conversion]
- nuoH (b2282): NADH:quinone oxidoreductase subunit H [Energy production and conversion]
- mntH (b2392): Mn(2(+))/Fe(2(+)): H(+) symporter MntH [Inorganic ion transport and metabolism]
- sseB (b2522): protein SseB [Function unknown]
- pepB (b2523): aminopeptidase B [Amino acid transport and metabolism]
- iscX (b2524): accessory iron-sulfur cluster assembly protein IscX [Function unknown]
- fdx (b2525): reduced ferredoxin [Energy production and conversion]
- hscA (b2526): iron-sulfur cluster biosynthesis chaperone HscA [Post-translational modification, protein turnover,and chaperones]
- hscB (b2527): co-chaperone for [Fe-S] cluster biosynthesis [Post-translational modification, protein turnover,and chaperones]
- iscA (b2528): iron-sulfur cluster insertion protein IscA [Function unknown]
- iscU (b2529): scaffold protein for iron-sulfur cluster assembly [Energy production and conversion]
- iscS (b2530): cysteine desulfurase [Amino acid transport and metabolism]
- dppF (b3540): dipeptide ABC transporter ATP binding subunit DppF [Inorganic ion transport and metabolism]
- dppD (b3541): dipeptide ABC transporter ATP binding subunit DppD [Amino acid transport and metabolism]
- dppC (b3542): dipeptide ABC transporter membrane subunit DppC [Amino acid transport and metabolism]
- dppB (b3543): dipeptide ABC transporter membrane subunit DppB [Amino acid transport and metabolism]
- ykgO (b4506): putative ribosomal protein [Translation, ribosomal structure and biogenesis]
- yjjZ (b4567): protein YjjZ [Function unknown]
- yoeG_1 (b4640_1)

iModulon: iron-related iModulon
Function: Related to iron metabolism
Category: Biological Enrichment
